PMC10016690-Table 3.xlsx-AKT1 Vs KLF4 Deg all-Significant DE Genes In AKT1 Vs KLF4 Meningiomas AKT1
Homo sapiens, Enrichr library Rummagene kinases

Study: PMC10016690
Set type: gene sets mined from supplementary tables of open-access papers
Resource: https://rummagene.com/

Genes (1173):
RADIL, AXIN2, VASH2, TTC8, GPSM1, TLE2, GRIK3, SFXN5, ESPL1, EPHA7, PDGFRB, PPA1, NRK, RFK, CARHSP1, SAPCD2, NGEF, LRP1B, TMEM132A, UGT8, LOXL3, MRO, TNFSF18, LILRA3, TJP3,
AKAP14, VSIG2, ZNF185, LRRC34, GRB7, PISD, ARSI, ADAMTSL5, OVOL2, LYPD2, ME3, TNNC1, LILRB1, NRXN2, HES2, DMPK, SLC6A6, OLFML1, TCEA3, ST8SIA6, IL17D, TMPRSS13, CPEB2, CRIM1, PDZD7,
KCND1, HUNK, CLDN7, ANKRD34A, INSR, ST3GAL4, PTCH2, CARMIL3, TESK2, ECM1, GPR155, ZDHHC14, CDH23, CEACAM7, MARCHF3, LSAMP, ARHGAP24, GPR62, TOGARAM2, KRT6B, RAB38, PCDHGB4, CLEC14A, ATP8A1, STK39,
ACTG1, ABHD3, PTCHD4, MTARC1, GABRA3, KLF4, SLC22A2, GPR83, CLDN8, C1QTNF3, GATA2, TPPP3, ANXA4, MFGE8, SETMAR, SLC23A1, SORCS1, GAL3ST3, DOCK10, ESRP2, SPRR2B, HEPACAM2, PSG8, SLC34A2, SLC22A23,
MFAP4, CPVL, GCNT2, ADORA1, PEAK1, PPP1R14A, GABARAPL1, RAET1G, GJA1, DNAAF1, MSLN, GJB6, LANCL3, LILRA6, CSNK2A1, PDPN, ISOC1, MYBPHL, MATN2, CIITA, MOGAT2, VAT1L, STXBP2, MRPS6, LRP1,
GPNMB, COL1A2, SRGAP3, KCNN3, GRM1, CCDC88C, ANGPT2, TSPAN12, FXYD7, EVPL, POLR2M, ADAM11, ILDR1, TUBB2A, PCDHA10, ITGA7, PEAR1, CD109, CCDC24, SLC6A13, CUBN, PRRG4, HTR2A, EPOP, TMEM238,
SPATA18, HAUS7, PEX11A, GLB1L3, ANXA8L1, ZSWIM4, CEACAM6, TTC39B, HEG1, CRHR2, POPDC3, AMPH, CDK5, LIPH, CLMN, PAPSS2, SULF1, APOA1, LRRC75A, CXCL3, MRAP2, DEPTOR, GADL1, PKP2, PAIP2B,
AOC3, RBBP8, FAM91A1, LRRC4C, ANO2, ENAH, DYNC1I1, PTPRN2, TRH, TLL2, PLA2G3, IRS1, FCGR1A, LAMC3, STEAP1B, MAP1A, PAQR5, RASL11B, LITAF, LTB4R, NAV2, MRLN, DEGS2, MMP2, INHBA,
IVL, IGFBP5, CXCL2, RANBP3L, B3GNT3, ONECUT2, TMPRSS4, TMEM92, KALRN, DCLK2, SGMS2, FBLN1, FNDC5, PDE1A, TMEM132B, LAMA1, KLC3, SPRR2F, ZNF536, MAGI3, KRT14, CCK, RCAN1, N4BP2L1, CIROP,
TMEM102, PSG9, SBSPON, DPF1, CALHM5, GABARAPL3, FRMPD3, NIBAN1, PYGM, ADAMTS8, MLLT11, ITM2A, HBA1, RALGPS2, BTC, SPTSSB, KLK14, KIAA2012, GRAMD4, PDE4DIP, SEMA4G, EDNRA, COXFA4L2, FOXQ1, SMOC1,
CLDN4, PRTG, STEAP1, AFAP1L1, LAMB3, SLC25A22, SNX10, CLCN4, LGR6, CLEC9A, DLEU7, WFDC5, PDLIM1, CADPS, SPRR2D, FREM1, RELN, ATP1B2, FRZB, CD82, ADAD1, PTPRH, KRT40, PROM2, NXPH2,
ARHGEF4, ANO3, RAB9B, HBA2, NEFH, C1R, COL15A1, EEIG2, TCF4, PHF21B, PTPN4, MAP6, PRSS8, RASSF2, ALDH3B2, CRB3, PRG4, PCDHB8, SYNGR4, CMKLR1, CILP, SYTL2, LRRN2, VTN, SV2A,
MUCL3, GLIPR2, TBC1D9, HHIPL1, SLC2A5, PLEKHG5, CHRNA4, COL4A4, FBN2, FGF2, NANOS1, NEFL, RIPK3, HP, ECEL1, CEACAM21, PHOX2A, EIF4EBP3, LRP4, TMEM240, ACOT1, NPM2, EFS, MAFB, CYB561,
SACK1G, GPRC5B, USH1G, SMIM5, TYRO3, CYP3A5, LGI4, KLK13, AR, CHST11, ADAM23, REEP2, DIRAS1, TVP23A, COL13A1, OLFML3, OSCAR, ENPP6, PDGFD, RGL1, KRT222, COL22A1, FAM110C, BNIPL, RAB30,
BIRC5, BSPRY, RNF43, SMIM22, FRMPD1, ITPRIPL1, SIGLEC10, SLC16A5, ARHGEF5, SCNN1A, VIT, RNF225, PCDHA3, TC2N, TMEM26, ABCA4, AKNAD1, PLAC9, RPL36A, PPFIBP2, HOGA1, FYB1, DAPK2, COL6A3, NPFFR1,
PSG3, TGFBI, DCDC2C, TTC29, TFCP2L1, SPRR1B, RHPN2P1, HHATL, ASIC1, SYNGR3, CRABP1, RBM38, RHOJ, TRARG1, FBXO16, CLEC3B, KCNIP4, GLI1, SPRR2A, EML6, AFF3, COL5A1, ACSF2, NLGN1, GAS2,
PLAGL1, LNX2, DNAI3, SULT1E1, CD24, NOD2, PLAAT5, PRR15L, MSMB, DACT2, WFS1, VCAM1, SPON1, TRERF1, IL36RN, QPCT, ENTPD2, DCX, ST14, CLIP2, ALLC, FCGR3B, PLXNA1, DIPK1B, ADRA2A,
EXOC3L2, ENKUR, NMB, RASGEF1C, ECI1, PIK3R3, FGF10, GATM, CHRDL1, ROR1, CD55, ACP3, RASIP1, PPARGC1B, CAMK1G, DUOXA1, CYP46A1, TMEM37, HAPLN3, TNNT3, SH3BGRL2, CH25H, ISG20, PLVAP, TAFA1,
SVIL, ANKRD35, MISP, SELPLG, AOX1, KCP, CCN3, HPN, WFDC2, NKAIN1, PRSS16, LHFPL6, OSBPL6, RBM47, ZC3H12D, PLA1A, ABCB9, KCNF1, TUNAR, TESMIN, CACNA1A, PSME1, TP63, OPRD1, IGFBP2,
KLF12, PRKG1, RTN2, FAM162B, GPR162, SNAI2, CD248, HOXC5, STC1, GCOM1, GABBR1, SNTG2, HIVEP3, IGF2, RIMKLA, CLCNKA, ACOT2, ATOH8, WDFY4, GGT6, PCDHB13, CITED4, VPS50, GPT2, PRODH,
DNAH2, SVIP, ZBTB7C, CNTNAP1, POSTN, RASSF10, ADAMTS12, MALL, PLEKHF2, SCN4B, SACK1H, RNF19A, HAS1, B3GNT6, DCC, ADA, SCD, SRGAP2, PCNX2, LRFN5, IL16, MTCL1, TMPRSS2, SACK1B, PC,
DBH, TENT5B, PODXL2, TNFSF13, CNTNAP3, CXCL1, PERP, NLGN3, S100A14, PDE3B, PROKR1, TSTD1, CACNG2, TRAPPC6A, NUPR1, ALDH1A3, TUFT1, SIRAL1, FGD5, ISYNA1, GSTM1, IRX6, PLEKHF1, MUC21, ANGPT1,
CD33, SLC6A20, ABCC9, PALD1, ADGRD1, ABAT, CCR5, GPER1, KIAA1755, CNTNAP3C, RYR1, NRG2, FAM43B, RAB11FIP1, SLC13A4, CARD9, AAMDC, LIFR, MIF4GD, FOLR1, RHOBTB3, FAM20A, GALNT16, CFAP92, MAPK8IP1,
GPC4, NME9, RNF157, SLC4A11, HPSE2, MEF2C, FZD3, TRIO, LOXL1, SLC9A5, FADS2, IFITM2, MEIS2, CLIP3, MATN4, SPATS2L, ALPL, STX19, KCNJ18, IRAG1, FAM78B, MDFIC, SLC5A10, PROM1, MICB,
FANCE, TNS4, IL33R, ETS1, INMT, CDH8, PLCB3, LRRC4B, TCN2, FLRT1, HPDL, DSG1, ABCA5, GRIK2, MMP16, ARHGEF3, LILRA4, ADAMTS15, CCDC88A, SHISAL1, MSC, CPEB3, VGLL1, GFPT2, ACAP3,
P2RY13, RBP4, TEX26, CFI, EN1, HOXC6, ABCC2, LRRC10B, LGALS12, DACT3, ELMO3, MEST, ROBO3, LGI2, FLT1, ABCC3, GPR143, CXADR, SOD3, C1QTNF1, PI16, HS3ST4, ARHGAP33, PPL, SFXN1,
NAV1, PYGO1, SRPRB, IMPA2, WNT3, AP1M2, IGLON5, VWA1, MAMSTR, P3H2, BCAT1, FSTL4, DEFB1, RGS20, VSNL1, TMEM253, BAIAP2L2, LPAR4, GJB2, CXCL12, GSTM5, NTN3, ADAM12, SPRR2E, NKD1,
SGCA, ERBB3, FHAD1, PCDHA2, TFE3, FAM180A, LGI1, CDK6, SYNE1, PLXDC2, MAB21L4, EPCAM, MLPH, SNCAIP, SYT11, MCOLN3, DHRS13, RAET1L, FHIP1A, FAM3C, ELF3, EXTL1, LRP8, TENM2, CECR2,
UNC13A, H2AC25, ADGRF1, MICAL1, THBS2, STXBP6, SPSB2, CEACAM5, MYLK4, ESAM, LRFN2, TXNIP, GCNT1, TIPARP, PTH2R, B4GALNT4, LMO3, PID1, LBH, CD4, GDAP1, SLIT3, TMEM233, DRC9, GDF6,
ENOX1, CRIP2, CXXC4, NLRP1, CAP2, TMEM196, APLP1, ALDH1A2, GJC2, PRSS12, CNTFR, DKK3, CLCN2, CCDC68, VEGFA, TBC1D4, COL17A1, RSAD2, SLC25A41, TRIM71, LILRB5, TLR6, ESM1, FAM171A1, LILRA1,
FRRS1L, TMEM164, KIRREL2, NCAM1, GALNT17, PLA2G7, HSD11B1, LAD1, VIPR1, IGF1R, STRA6, GAP43, ABHD17C, ABCA2, COL6A1, TAC3, CXXC5, FMO1, ARMH4, ANKRD45, ADRB2, STEAP3, FILIP1, CYP3A43, ADGRG6,
LRP12, DOCK2, TRIM67, KRT80, ERMP1, SIGLEC6, KIF26B, B3GNT8, B2M, SPINT1, FOXA3, ATP6V0B, SLC12A8, CAPN6, CSF1, STK33, ANGPT4, UTRN, SCN2A, ANKRD34B, NGFR, OTOGL, CA12, COLEC10, RSPO2,
ST8SIA5, OPRL1, GRHL2, CRMP1, SPSB4, WNT9A, AGR2, THSD7B, ANXA8, KRT77, COL23A1, SPRR2G, ENPP1, SCN11A, WDTC1, ARHGEF10, DYSF, FCGR1BP, ZFPM2, SERPIND1, TRIM2, TMEM132C, PCDHGB6, SPEG, MBOAT2,
CCDC171, VSTM4, ABCC8, PTPRO, ALPK3, RASGRF2, ZBTB42, JAK3, SLC51A, TIMP3, RPL36AL, VAMP8, HHIP, ARHGAP22, SFRP1, PLEKHG3, PGLYRP4, HLA-DOA, CATSPERT, MDH1B, PLXDC1, MRGPRF, RAB27B, BMF, MPIG6B,
ADORA3, LY6G6C, HPR, SLC27A6, ANO4, MAPK13, MYZAP, PPP4R4, STAP2, TACSTD2, ADAM28, KRT10, WNT6, BICDL2, KCNA1, TEX11, ABTB3, RAB25, WSCD2, TIMELESS, SRPX, LILRB2, ADRA2C, SHISA8, TSPAN11,
KCTD17, APBA2, RHBDL1, HMCN1, BARX1, KIAA0040, SLC22A17, SEPTIN5, SLC29A4, SLC7A11, ABI3BP, TENT5C, CACNB1, TEAD4, MAP2K6, DENND1C, LRRC2, TNFRSF19, KRT6A, HSPB8, IFITM3, PWWP3B, HSPA12A, LRRC3B, PLXND1,
TMEM54, F2RL3, BMERB1, POMC, KCNA2, GFRA2, FLT4, GAB1, HSD17B8, FAXC, LCN2, RNF152, NDRG4, DSCAM, CACNA1G, PIP5K1B, ITGB7, NRP2, SPRED3, CD44, CLASP2, CPA4, LTBP4, SIGLEC16, MICA,
IER5, PARD6B, CPED1, TTK, EFNB1, PPP1R9B, TMEM119, COL6A2, LILRA2, KCNE3, GALNT13, ACADL, ALDH3A1, UNC5D, TBX2, RCN3, BARD1, MICALL2, SLC30A8, RTL5, SFN, ATP1A2, LHCGR, SLC8A1, MYH15,
PRR16, CRACR2A, TNFRSF13C, ELMOD1, TSPAN5, P2RX7, RTN1, MAGEL2, F10, PSAT1, PIK3R1, ADCY5, STON2, SIGLEC11, SLCO4C1, PGLYRP3, CYB5R2, MRGPRE, MMP24, FAM241A, IL6, IFFO2, RUNX2, RAB39B, BRSK1,
EBF4, ANGPTL2, PARD6G, CERCAM, AJAP1, ASCL1, TNFRSF25, ITGA11, UNC79, PSG7, EBF3, GLIS1, RHPN2, HROB, ADAMTS14, PVALB, CEACAM1, KCNJ12, CORO2B, RHOB, PLCB1, C1QTNF6, ENPEP, SH2D4A, NEFM,
KCNQ3, LAMA3, ASTN2, TMIGD1, COL27A1, CGN, PRX, EDN3, CSNK2A3, HTRA1, PSG4, ERP27, SCGB3A1, EFHD1, SATB2, VDR, PDGFRA, GABRB3, NAV3, MATCAP2, SYT12, SCEL, ALDH4A1, PPP1R3B, NWD1,
CA14, ANTXR1, PCDH19, EPHA1, NMU, CD84, RAI2, CRABP2, PIK3C2G, PODNL1, NBN, KCNB1, RCOR2, FEZ1, SDK2, CLCNKB, WNT2B, NFATC2, CXCL17, FAM3D, TM6SF1, TFR2, TNFAIP6, MRPS18A, KCNH2,
KIF21A, IFITM1, ELN, SLC17A8, SMPDL3B, CLXN, SCG5, KBTBD11, FCGR3A, TF, GFUS, SH3BP4, KAZN, SH3KBP1, CKMT2, SDCBP, ADGRA1, DDHD1, FN1, SYT14, HOXC4, ITGAM, HERPUD1, NAP1L3, B4GALT2,
TPRG1, CBLN4, TSPAN18, BNC1, CCDC73, KCNK2, BAG1, POF1B, TLL1, RIMBP2, TSPAN2, SOX9, AIFM3, TNFAIP2, H2AJ, MUC15, GRIN3A, MMP11, CENPF, HMGB2, IL15, MAP1B, PTPRD, TEX15, LMX1A,
SLC4A2, PDE4D, ADGRG5, VIM, PCSK1N, KRT6C, TMEM134, SNAP91, SLC16A6, MYO3A, PPP1R14C, RAET1E, SOX8, PLPP7, MAFK, SLC6A4, BCR, PSG1, PRPH, CHODL, SLC2A6, UGCG, SORBS1, DLX4, VWCE,
WFIKKN2, CHPF, EPAS1, C1QL1, SLC30A3, ARHGEF16, MAP3K12, GMPR, PCK1, IER3, SERPINB2, BCL6B, NOP53, ABLIM1, EHF, EFNA1, CNTNAP3B, CKB, PILRB, SERTM1, FGFR4, BMAL2, LINGO1, ABCG4, TBX15,
PSG6, ST8SIA1, GAREM2, PMAIP1, CTTNBP2, OGN, THY1, ABCD2, OLFM2, GP9, INSYN2B, RIPK4, KRT7, C2, RAB42, PRRG3, ITGAX, SLC6A11, RGS7BP, KCNIP1, EMP2, HTR3A, PLEKHO1
